CLEC4F (Homo sapiens): relations recorded in curated interaction databases

CLEC4F interacts with AGR2 (BioGRID) [PMID 30575818]; ATXN1 (IntAct/BioGRID/HPRD) [PMID 16713569]; CD207 (BioGRID) [PMID 33961781]; COLEC12 (BioGRID) [PMID 33961781]; CSGALNACT2 (BioGRID) [PMID 33961781]; FBXO28 (BioGRID) [PMID 33961781]; ITGAV (BioGRID) [PMID 33961781]; NPTX2 (BioGRID) [PMID 33961781]; PBXIP1 (BioGRID) [PMID 33961781].